EFE184
Homo sapiens, Harmonizome dataset CCLE Cell Line Gene Mutation Profiles

Set type: cell line
Association: gene-cell line associations by mutation of gene in cell line
Measurement: gene mutation by hybrid capture sequencing

Genes (72):
CTBP2, TCL6, TGS1, MAP3K1, ERBB3, GRIA3, ACACA, AKAP12, NIN, FGFR3, ADAM17, MFSD2A, MIEN1, PAX3, NR1H2, FZD1, VEGFC, ZAP70, MUSK, NPR1, AXL, SLC6A8, FN1, PIK3C2G, CEP43,
FLNB, RECQL4, GUCY2C, ITPR2, TPR, GNAS, PLAG1, C1QTNF12, MAP3K14, CLTCL1, ALPK2, INHBA, NCAM1, MYH11, PRKG1, TSC2, ARHGAP29, NEK3, ADGRG4, LRP1B, CLTC, PKN2, ADAM28, COQ8A, CHD1,
TRIM33, PRKD3, ADGRB1, ETV1, GRIK1, AKAP9, TNRC6B, MAML3, ADCK1, TNFRSF10B, ILK, PRKDC, MLLT3, ROCK2, KLK7, ADAM22, MECOM, GPC3, PMS2, PDE4DIP, TP53, MAPKAPK3
